# abnormal bending of anterior neural tube

Organism: Xenopus laevis
Source: Xenbase phenotype annotations

Any abnormal bending of the anterior neural tube.

Genes whose perturbation gives this phenotype (2):
- smurf1.S (SMAD specific E3 ubiquitin protein ligase 1 S homeolog): morpholino injection PMID:22674516
- smurf1.L (SMAD specific E3 ubiquitin protein ligase 1 L homeolog): morpholino injection PMID:22674516

Identifier: XPO:0103701
Synonyms: abnormally bending anterior neural tube
